GO term: gap junction hemi-channel activity
Species: Rattus norvegicus
Database: Gene Ontology annotations
Description: A wide pore channel activity that enables the transport of a solute across a membrane via a gap junction hemi-channel. Two gap junction hemi-channels coupled together form a complete gap junction.
Identifier: GO:0055077
Synonyms: connexon channel activity
Parent terms: is a wide pore channel activity; part of gap junction channel activity
Aspect: molecular function
Evidence codes: IDA direct assay; IEA electronic annotation; ISO sequence orthology; ISS sequence or structural similarity

Genes annotated directly (4):
- Gja1 (gap junction protein, alpha 1): enables, ISS; ISO
- Gja3 (gap junction protein, alpha 3): enables, IDA PMID:17715132; ISS; ISO
- Gja5 (gap junction protein, alpha 5): enables, IEA; ISO
- Panx3 (pannexin 3): enables, ISS; ISO

Shown not to apply (3):
- Panx1 (Pannexin 1): enables, IDA PMID:17715132
- Panx3 : enables, ISS
- Panx2 (pannexin 2): enables, ISS
